Organism: Bos taurus
Source: Gene Ontology annotations
Aspect: biological process
Evidence codes: IEA electronic annotation

Genes annotated directly (1):
- NEK2 (NIMA related kinase 2): involved in, IEA

GO term: negative regulation of centriole-centriole cohesion
Any process that stops, prevents or reduces the frequency, rate or extent of centriole-centriole cohesion.
Identifier: GO:1903126
Synonyms: down regulation of centriole-centriole cohesion; down-regulation of centriole-centriole cohesion; downregulation of centriole-centriole cohesion
Parent terms: is a negative regulation of cell cycle process; is a regulation of centriole-centriole cohesion
Regulates: negatively regulates centriole-centriole cohesion
